Relations of Homo sapiens CD7 in curated interaction databases, through Pathway Commons

CD7 interacts with CELSR2 (BioGRID) [PMID 33961781]; CPTP (IntAct/BioGRID) [PMID 21988832]; CTSL (HPRD) [PMID 8666891]; FAHD2A (BioGRID) [PMID 33961781]; GPAA1 (BioGRID) [PMID 33961781]; HCCS (BioGRID) [PMID 33961781]; LGALS1 (BioGRID/HPRD) [PMID 10490978]; MYADM (IntAct/BioGRID) [PMID 28514442, 33961781]; NFKBIA (IntAct/BioGRID) [PMID 21988832]; PI4K2A (BioGRID) [PMID 12594831]; PI4KA (HPRD) [PMID 12594831]; PIGS (BioGRID) [PMID 33961781]; PIK3CB (BioGRID) [PMID 33961781]; PIK3R1 (IntAct/BioGRID/HPRD) [PMID 8918688, 12594831, 33961781]; PIK3R2 (BioGRID) [PMID 33961781]; PTRH2 (IntAct/BioGRID) [PMID 28514442, 33961781]; RFT1 (BioGRID) [PMID 33961781]; SEC22A (IntAct/BioGRID) [PMID 32296183]; SECTM1 (BioGRID/HPRD) [PMID 10652336, 33961781]; SLC30A9 (BioGRID) [PMID 33961781]; SNAP29 (HPRD) [PMID 11423532]; TYW1 (BioGRID) [PMID 33961781].